Organism: Candida dubliniensis CD36
Source: Gene Ontology annotations
Aspect: biological process
Evidence codes: IEA electronic annotation

Genes annotated directly: acts upstream of or within, IEA (6):
CD36_35292 SEC14 TRS33 CD36_45390 CD36_53850 CD36_17500

Further genes annotated to more specific terms (24):
CD36_50120 PGA63 USO1 CD36_51900 CD36_71580 ERD1 SAR1 APM1 BUD7 CD36_82060 CD36_11710 CD36_18470 SEC24 CD36_71500 CD36_87260 PEP1 CD36_02250 CD36_07300 CD36_45950 TIP20 GEA2 CD36_18160 RGD1 SEC23

GO term: Golgi vesicle transport
The directed movement of substances into, out of or within the Golgi apparatus, mediated by vesicles.
Identifier: GO:0048193
Parent terms: is a vesicle-mediated transport
Child terms with annotated genes: endoplasmic reticulum to Golgi vesicle-mediated transport (11); retrograde vesicle-mediated transport, Golgi to endoplasmic reticulum (4); intra-Golgi vesicle-mediated transport (2); post-Golgi vesicle-mediated transport (6); vesicle fusion with Golgi apparatus (1)
